Set: Glycosyl transferase, family 29
Species: Homo sapiens
Database: Harmonizome dataset InterPro Predicted Protein Domain Annotations
Link: https://www.ebi.ac.uk/interpro/entry/IPR001675
Set type: protein domain
Association: protein-protein domain associations by sequence similarity to domain signatures
Measurement: association by computational motif search

Genes (20):
ST6GALNAC1, ST6GALNAC6, ST6GAL2, ST3GAL6, ST8SIA1, ST3GAL2, ST3GAL3, ST8SIA2, ST8SIA6, ST3GAL1, ST6GALNAC3, ST6GAL1, ST8SIA3, ST8SIA5, ST8SIA4, ST3GAL5, ST6GALNAC4, ST6GALNAC2, ST6GALNAC5, ST3GAL4
